Organism: Homo sapiens
Source: miEAA, NPInter mature

microRNAs (3):
- hsa-miR-491-3p
- hsa-miR-10a-3p
- hsa-miR-10b-3p

microRNA set: NONHSAG024641
